regulation of membrane repolarization during cardiac muscle cell action potential
Mus musculus, Gene Ontology annotations

Any process that modulates the frequency, rate or extent of membrane repolarization during cardiac muscle cell action potential.

Identifier: GO:1905031
Parent terms: is a regulation of membrane repolarization during action potential; is a regulation of cardiac muscle cell membrane repolarization
Regulates: regulates membrane repolarization during cardiac muscle cell action potential
Child terms with annotated genes: regulation of membrane repolarization during atrial cardiac muscle cell action potential (1); regulation of membrane repolarization during ventricular cardiac muscle cell action potential (3); negative regulation of membrane repolarization during cardiac muscle cell action potential (1); positive regulation of membrane repolarization during cardiac muscle cell action potential (1)
Aspect: biological process
Evidence codes: IDA direct assay; IMP mutant phenotype

Genes annotated directly (2):
- Flna (filamin, alpha): involved in, IMP (occurs in fetal cardiomyocyte) PMID:24951510
- Sptbn4 (spectrin beta, non-erythrocytic 4): involved in, IDA PMID:24445605

Further genes annotated to more specific terms (3):
- Casq2 (calsequestrin 2)
- Kcne3 (potassium voltage-gated channel, Isk-related subfamily, gene 3)
- Rnf207 (ring finger protein 207)
